Gene list: PMC5627415 F2
Species: Homo sapiens
Database: Enrichr library PFOCR Pathways 2023
Study: PMC5627415
Set type: genes read from a pathway figure of a published paper
Resource: https://pfocr.wikipathways.org/

Genes (19):
BGLAP2, BGLAP3, MMP14, BMP2, TGFBI, BGLAP, SPP1, MMP1, MMP16, BMP4, ALPL, MMP9, SMAD7, MMP1A, SIRT6, RUNX2, TGFB1, MMP2, SMAD1
